Gene group: Protein tyrosine phosphatase 4A family (PTP4A)
Species: Homo sapiens
Database: HGNC gene groups
Identifier: HGNC group 899
Parent terms: subgroup of Dual specificity phosphatases (DUSP)

Members (3):
- PTP4A1 (protein tyrosine phosphatase 4A1)
- PTP4A3 (protein tyrosine phosphatase 4A3)
- PTP4A2 (protein tyrosine phosphatase 4A2)
